# CHEMBL1490082

Organism: Homo sapiens
Source: Probes & Drugs

Targets (7):
- ADORA2B (adenosine A2b receptor): biochemical pActivity 7.39; cellular pActivity 7.39
- EIF4H (eukaryotic translation initiation factor 4H): biochemical pActivity 4.46
- KMT2A (lysine methyltransferase 2A): biochemical pActivity 5.65
- L3MBTL1 (L3MBTL histone methyl-lysine binding protein 1): biochemical pActivity 4.65
- MEN1 (menin 1): biochemical pActivity 5.65
- PABPC1 (poly(A) binding protein cytoplasmic 1): biochemical pActivity 4.37
- POLB (DNA polymerase beta): biochemical pActivity 4.3
